gastric cell line
Homo sapiens, Harmonizome dataset TISSUES Curated Tissue Protein Expression Evidence Scores

Set type: tissue
Association: protein-tissue associations by integrating evidence from manual literature curation
Measurement: association by literature curation

Genes (16):
LGALS3, TMCO1, CNPY2, EMCN, VMA12, UBE2E3, PPHLN1, TACC1, RARRES2, PQBP1, NAA15, CTSE, PRSS1, PLAAT4, RRP7A, BRI3
